# FOXN1 (forkhead box N1)

Organism: Homo sapiens
Source: ChEA3 tissue library, pancreas
Content: genes co-expressed with the factor in samples of this tissue

Co-expressed genes (300):
USP17L9P DUX4L16 FAM90A12 DUX4L19 DUX4L26 GRAMD4P1 ANHX DUX4L17 AC009299.4 DUX4L46 LRRTM4 RIMBP3 KNCN FAM90A24 RP11-358N4.3 FOXN4 RP11-775L16.1 DUX4L18 SPPL2C MTCO1P1 RP11-69H7.2 GPR31 RILPL2 CICP19 CLEC4E
BCRP2 GOLGA8DP CLEC18C ACTL7B FAM90A10 CLEC18A AC005034.2 REXO1L2P RP11-546B8.6 SUCLG2P4 DRD5P2 DNM1P34 AC008132.13 PATE2 OTOG KRT3 PPP1R26P5 LRTM2 AQP7 LELP1 FYB2 RP11-56P9.10 NOBOX KRT71 C12orf60
SPATA31D4 ELOA2 C1QTNF9 CT476828.20 CAPS2 C4BPB BBS5 ADAM6 TBC1D29P RP3-359N14.1 BX004987.1 GTF2IP13 MED9 PPP1R26P3 GADL1 RP11-10O17.1 ZIC4 SPDYE15 RP11-583F24.4 ADH4 ACSM5P1 AMDHD1 DNAH11 RP11-564C4.4 DUX4
SIRPB1 PRM2 MS4A4E DLGAP2 PLA2G2F OTOF RP11-24M17.5 LPAL2 ZAN AZGP1P1 LHX8 DNM1P51 KLF8 POTEB3 SLC14A2 HTR3D KIR3DX1 LINC02898 USP17L2 RP11-554D14.1 CES3 RP11-19P22.7 SLC22A20P RP11-395L14.13 MYO5BP3
RP11-726G1.1 TTC34 SPATA31E2P SLC38A9 RP11-766F14.2 SHANK1 OR11A1 CDH8 ABHD17AP7 FP325317.1 WDR89 LMAN1L CNN2P7 KLK3 NPAP1P6 TSSC2 CABP1 CICP11 TLX2 MRGPRX4 PATE4 TTC7B REXO1L1P SAPCD2P4 TMEM235
RP11-74M13.4 ROCK1P1 RP11-427G18.1 ZNF200 OR10N1P CHAT SLC7A15P USP17L23 MRPS5 STARP1 ADAMTS7P1 EPS15P1 CECR7 MZB1 IGHV3-75 ERVW-1 ANKLE1 RP5-947P14.2 MOXD2P FAM231A POM121L12 FAM90A23 DMRTB1 RP11-432M8.5 LILRB5
GDF2 ANKRD20A19P RP11-548K12.13 CYB5R5 RP5-1063M23.3 MYOD1 FAM197Y8 FEM1AP3 MFRP PCARE OPN4 RP11-12A20.6 CHP2 BSNDP4 SHC4 RP5-1000K24.2 RP11-402K9.1 MS4A6A OR4B1 DYNAP DUX4L25 DNAJB8 MYORG RP11-822E23.5 CFAP92
AC105342.1 ACSM2A CSPG4P4Y GARIN3 SPAG11A POU2AF1 NTRK3 METTL21A CYB5R4 CKBP1 CICP13 TPCN2 CCDC125 KIAA2012 SAPCD2P1 ADGRF5P1 ADAMTS7P3 KLRD1 GARRE1 BCRP3 CDH16 SLC2A5 RP11-192H23.4 LPO APOL4
ABCG4 ZNF470 RGR FAM8A2P SLC25A40 AC007322.7 TPH2 ALG11 KYNU USP17L7 HLA-L KCNB1 ZNF562 RP11-104C4.2 NOS2P1 STK33 CT476828.21 CT476828.5 AIRE GOSR1 OLIG2 FOXI2 SLC22A2 CMSS1 GU182352.1
ACOT11 AC008072.1 CCDC27 ST6GALNAC2P1 DUX4L34 NEGR1 CICP20 IL6RP1 ABCD1P2 SMAD2 MYO15A LYZL6 HECW1 ARL17A GSG1L GOLGA8F LECT2 AL023806.1 FGF13 SPATA31A7 AKR1B15 NANOS2 RP11-308D16.2 SLC22A12 SLCO1A2
MYO18B LCT SPATA31E1 WTIP RP11-285M22.2 FAM182B CSPG4P10 RP11-241I20.4 AC010141.6 PPY2P HTRA4 CLXN RP11-347H15.1 RP11-822E23.6 GAPDHP53 MCF2L2 DNAAF4 KRT28 SPATA31C1 SCN4A TSPY3 BPIFB6 KLHL33 OR2H1 CACNB4
CICP26 GAS2L1P1 DRC11L RHO SMG1P7 GRIN2B FAM27E3 TOR1AIP2 RP11-395C17.1 PABPC1P8 CICP8 TUBB1P2 RP11-794P6.2 LPA LGALS9C AF238378.7 ZNF670-ZNF695 SLC24A4 NPAP1P4 BCAP31P2 H1-4 C15orf40 MTO1 LIM2 KCNT1
